Disease: obesity (part 2 of 2)
Species: Mus musculus
Database: Rat Genome Database disease ontology annotations
Description: An overnutrition that is characterized by excess body fat, traditionally defined as an elevated ratio of weight to height (specifically 30 kilograms per meter squared), has material basis in a multifactorial etiology related to excess nutrition intake, decreased caloric utilization, and genetic susceptibility, and possibly medications and certain disorders of metabolism, endocrine function, and mental illness.
Identifier: DOID:9970
Synonyms: obesity disorder
Parent terms: is a overnutrition; is a Overweight
Child terms with annotated genes: Borjeson-Forssman-Lehmann syndrome (1); early-onset obesity, adrenal insufficiency, and red hair (1); MEHMO syndrome (1); Wilson-Turner syndrome (2); Clark-Baraitser syndrome (2); Cohen syndrome (2); proprotein convertase 1/3 deficiency (1); morbid obesity (35); Prader-Willi syndrome (9); DEVELOPMENTAL DELAY, INTELLECTUAL DISABILITY, OBESITY, AND DYSMORPHIC FEATURES (2); Pediatric Obesity (12); CHOPS Syndrome (1); MORM Syndrome (1); Abdominal Obesity (26); SPASTIC PARAPLEGIA, INTELLECTUAL DISABILITY, NYSTAGMUS, AND OBESITY (3); Obesity, Hyperphagia, and Developmental Delay (1); Retinal Dystrophy and Obesity (1)
Evidence codes: EXP inferred from experiment; IAGP association of genotype and phenotype; IDA direct assay; IEP expression pattern; IGI genetic interaction; IMP mutant phenotype; ISO sequence orthology; TAS traceable author statement

Genes annotated directly, continued:
- C5ar1: treatment, ISO PMID:23118029
- Trerf1: ISO from ClinVar PMID:25741868
- Cd163: ISO from CTD PMID:29035695
- Ogg1: ISO from CTD PMID:29709520
- Mto1 (mitochondrial tRNA translation optimization 1): ISO from ClinVar PMID:22608499
- Rps6kb1: ISO PMID:15604215
- Mvk: ISO from ClinVar PMID:10369261
- Apoa5: ISO from GAD PMID:15118671; ISO PMID:25606423
- Gldc: ISO from ClinVar PMID:10873393
- Ucp2: ISO from CTD PMID:11381268; ISO PMID:17870627 | susceptibility, ISO PMID:11381268
- Npy: ISO PMID:17447163
- Pik3cg: IMP PMID:21949398
- Ar (androgen receptor): IAGP from MouseDO; ISO from GAD PMID:15118671 | susceptibility, ISO PMID:12532157; ISO PMID:18805913
- Pde3a: ISO PMID:9648839
- Cyp11b2: ISO from ClinVar PMID:10965212
- Bdkrb1: IEP PMID:17184856
- Tlk2: ISO from ClinVar PMID:25741868
- Il3: ISO PMID:21203453
- Faah: ISO PMID:15809662; ISO from CTD PMID:19103437
- Zeb2: ISO from ClinVar PMID:25741868
- Kdm5c: ISO from ClinVar PMID:28492532
- Angptl4: ISO from CTD PMID:28842503 | resistance, IAGP PMID:17210919
- Capn10: ISO PMID:16752174
- Gpt2: IEP PMID:25865565
- Mif: ISO PMID:15472203; ISO PMID:16247506
- Dnah11: ISO from ClinVar PMID:25741868
- Prdm16 (PR domain containing 16): ISO from ClinVar PMID:24033266
- Col4a1: ISO from ClinVar PMID:25741868; ISO PMID:28746409
- Nf1: ISO from ClinVar PMID:10678181
- Atrn: IMP PMID:10086355
- Mir130a: ISO from CTD PMID:28242765
- Ahsg: ISO PMID:19228823 | susceptibility, IAGP PMID:17011519
- Mc4r: IAGP from MouseDO; IMP PMID:9019399; ISO from ClinVar PMID:10078568; 7 more
- Ccl7: ISO PMID:18492752
- Kmt2d: ISO from ClinVar PMID:25741868
- Drd2: ISO PMID:15939106; ISO PMID:17108814; ISO PMID:18477764
- Jund: IEP PMID:30629164
- Scnn1g: ISO PMID:18305093
- Hnf4a: ISO from ClinVar PMID:24097065
- Dsp: ISO from ClinVar PMID:25741868
- Agt: ISO PMID:16713443 | susceptibility, ISO PMID:16514903
- Nos3: ISO PMID:17623751 | treatment, ISO PMID:29180887
- Mapk3: ISO PMID:20074784
- Aire: ISO from ClinVar PMID:18682433
- Atp5f1c: ISO PMID:19549744
- Kit: ISO from ClinVar PMID:25741868
- Nos1: ISO PMID:16316351
- Neil1: IAGP from MouseDO; ISO from CTD PMID:16446448
- Adipoq (adiponectin, C1Q and collagen domain containing): ISO from CTD PMID:10092513; ISO PMID:16092047; ISO PMID:18303100; 3 more | treatment, ISO PMID:23731386
- Mtch2: ISO from CTD PMID:19079261
- Dok7 (docking protein 7): ISO from ClinVar PMID:16794080
- Insig1: ISO PMID:15096598
- Sdha: ISO from ClinVar PMID:20484225
- Hspa5: ISO from CTD PMID:26655953
- Hsd11b2 (hydroxysteroid 11-beta dehydrogenase 2): ISO PMID:17208436 | resistance, IDA PMID:15793240
- Sdc1: TAS PMID:15189116; ISO PMID:11522680
- Adcy3: ISO from ClinVar PMID:17576681; ISO PMID:17895882; ISO PMID:21079816; 8 more | onset, ISO PMID:21079816 | treatment, IMP PMID:30568259; ISO PMID:29921800
- Mchr1: ISO PMID:15363890
- Aff4: ISO from CTD PMID:25730767; ISO from ClinVar PMID:25730767
- Kcna2: ISO from ClinVar PMID:28492532
- Casp1 (caspase 1): ISO from CTD PMID:22325453
- Sh3bp2: ISO from ClinVar PMID:28492532
- Myc: ISO PMID:22421529
- Dnm1l: ISO from ClinVar PMID:26825290
- Parp1: ISO from CTD PMID:20561897
- Akr1c18: ISO from CTD PMID:20882379
- Apoc1 (apolipoprotein C-I): ISO PMID:11723061
- Ush1c: ISO from ClinVar PMID:10973247
- Prg2 (proteoglycan 2, bone marrow): ISO PMID:28125591
- Aacs (acetoacetyl-CoA synthetase): ISO PMID:19219059
- Best1: ISO from ClinVar PMID:10737974
- Tbxa2r (thromboxane A2 receptor): IEP PMID:12409963
- Kitl: EXP from CTD PMID:23954404
- Mmut: ISO from CTD PMID:20882379
- Mlxipl: ISO PMID:21840420
- Chd4: ISO from ClinVar PMID:25741868
- Scd1: EXP from CTD PMID:20882379
- Mmp9: ISO PMID:17512313; ISO from CTD PMID:21156398
- Plcg2: ISO from ClinVar PMID:25741868
- Pole: ISO from ClinVar PMID:24033266
- Fgf8: ISO from ClinVar PMID:25741868
- Rai1: ISO from CTD PMID:15459175; ISO from ClinVar PMID:28492532
- Pnlip: susceptibility, ISO PMID:15883013
- Otx2 (orthodenticle homeobox 2): ISO from ClinVar PMID:25741868
- Mir155 (microRNA 155): IMP PMID:27856635; IMP PMID:28970282; ISO PMID:29479888
- Gaa: ISO from ClinVar PMID:2203258; ISO from ClinVar PMID:22081099
- Mir223: IEP PMID:31118273
- Taok1: ISO from ClinVar PMID:25741868
- Btd: ISO from ClinVar PMID:10206677
- Kcnq2: ISO from ClinVar PMID:25741868
- Ccl4: ISO PMID:21862610
- Il6: ISO PMID:16493118; ISO PMID:19228869; ISO from CTD PMID:20141834; 1 more | sexual dimorphism, ISO PMID:35202642
- Dgat1: IMP PMID:10802663 | treatment, IMP PMID:18183944
- Akr1c20: ISO PMID:15494612
- mt-Tv: ISO from ClinVar PMID:31965079
- Bbs4: IAGP from MouseDO | onset, ISO PMID:17003356
- Fgd1 (FYVE, RhoGEF and PH domain containing 1): ISO from ClinVar PMID:25741868
- Nexmif: ISO from ClinVar PMID:25741868
- Srd5a1: ISO PMID:20098742
- Hnrnpu: ISO from ClinVar PMID:25741868
- Slc10a1 (solute carrier family 10 (sodium/bile acid cotransporter family), member 1): disease progression, ISO PMID:25612518
- Sox5 (SRY (sex determining region Y)-box 5): ISO from ClinVar PMID:25741868
- Fgf21: ISO from CTD PMID:24184811
- Col1a2: ISO from ClinVar PMID:21520333
- Slc27a1: ISO PMID:15281014 | susceptibility, IAGP PMID:16611988
- Itgam (integrin alpha M): ISO PMID:21446916; ISO from CTD PMID:29035695
- Il6ra: ISO PMID:17434052; ISO PMID:17984249 | susceptibility, ISO PMID:12917504; ISO PMID:16817825
- Hoxb5: ISO from CTD PMID:22484627
- Cplane1 (ciliogenesis and planar polarity effector 1): ISO from ClinVar PMID:25741868
- Ces1g: EXP from CTD PMID:24597639
- Bbs1: IAGP from MouseDO; IMP PMID:33722691
- Ldlr: ISO from GAD PMID:15118671; ISO from CTD PMID:25554529
- Oprm1: ISO PMID:31258545 | treatment, ISO PMID:16876155
- Bcl11b (B cell leukemia/lymphoma 11B): ISO from ClinVar PMID:25741868
- Akap1: ISO from CTD PMID:20975297
- Cyb5a: ISO from CTD PMID:20882379
- Adipor2: ISO PMID:16483885 | severity, ISO PMID:23838384 | treatment, ISO PMID:30131158; ISO PMID:30225267
- Ahi1: ISO PMID:20045148
- Nr3c2: treatment, ISO PMID:30298849
- Atp7a: ISO from ClinVar PMID:25741868
- Braf: ISO from ClinVar PMID:16439621
- F7: ISO PMID:14513073; ISO PMID:16739871; ISO PMID:19329212; 1 more
- Slc39a13: ISO from ClinVar PMID:28492532
- Nr0b2: ISO from CTD; ISO from OMIM; ISO PMID:11136233
- Dnajc27: ISO PMID:34207686
- Tnf: ISO from CTD PMID:11328671; ISO PMID:28843383 | treatment, IDA PMID:24146106
- Adnp: ISO from ClinVar PMID:25741868
- Ptpn1 (protein tyrosine phosphatase, non-receptor type 1): ISO from CTD PMID:10744717
- Lep: IAGP from MouseDO; IMP PMID:7624776; ISO from ClinVar; 7 more | treatment, IDA PMID:10029567; ISO PMID:23793169
- Rmst: ISO from CTD PMID:23563609
- Vwf: ISO PMID:16631442; ISO PMID:16739871 | treatment, ISO PMID:28857634
- Ndufb6: ISO PMID:20559011
- Mmp19 (matrix metallopeptidase 19): IAGP PMID:15169894; IEP PMID:12529376
- Cpb2: ISO PMID:11836301; ISO from CTD PMID:16959692
- Notch1: ISO from ClinVar PMID:15472075
- Ctnna1: ISO from ClinVar PMID:28492532
- Puf60: ISO from ClinVar PMID:25741868
- Gipr: IEP PMID:17971513; ISO PMID:17395281; ISO PMID:19254363 | susceptibility, IMP PMID:12068290
- Tubb3: ISO from ClinVar PMID:25741868
- Nmu: IAGP PMID:15448684; ISO PMID:17706946 | susceptibility, ISO PMID:16984985
- Mrc1: ISO from CTD PMID:29035695
- Prtg: ISO from ClinVar PMID:25741868
- Chrnb2: ISO from ClinVar PMID:26467025
- Adra2b (adrenergic receptor, alpha 2b): ISO PMID:10404816
- Mc3r: IAGP from MouseDO; ISO PMID:11889220; ISO from GAD PMID:15118671; 1 more | susceptibility, ISO PMID:16123355
- Ap1g1: ISO from ClinVar PMID:25741868
- Kdm3b: ISO from ClinVar PMID:25741868
- Gjb2: ISO from ClinVar PMID:10376574
- Srebf2: ISO PMID:9786926
- Pck1: ISO from CTD PMID:20882379
- Nampt: ISO PMID:17618961; ISO from CTD PMID:23834033
- Sod1: ISO from CTD PMID:24042701
- Rhoa: ISO PMID:16267124
- Defb1: ISO PMID:11340353
- Bbs12: ISO from ClinVar PMID:20827784
- Ftl1: ISO from CTD PMID:20882379
- Psmd11: ISO from ClinVar PMID:25741868
- Mir107: IEP PMID:21120623
- Apln (apelin): ISO PMID:17594060
- Fabp4: IMP PMID:8910278
- Drd1: ISO PMID:15983225 | treatment, ISO PMID:15983225; ISO PMID:17191082
- Plaur (plasminogen activator, urokinase receptor): ISO PMID:21372607
- Chd2: ISO from ClinVar PMID:25384982
- Slc22a1: ISO from CTD PMID:20956498
- Map1b: ISO from ClinVar PMID:25741868
- Cav2 (caveolin 2): ISO PMID:22492718
- Cbl: ISO from ClinVar PMID:25741868
- Il1b: IAGP PMID:16567518; IEP PMID:23150506; ISO PMID:20490358; 1 more | treatment, IDA PMID:24146106
- Oxct1: ISO PMID:19219059
- Ca3: ISO from CTD PMID:20882379; ISO PMID:8476041
- Ache: ISO from CTD PMID:29273807
- Ucp3: IMP PMID:14673524; ISO from CTD; ISO from OMIM; 5 more | susceptibility, ISO PMID:18249216
- Rela (Rela proto-oncogene, NFKB subunit): ISO PMID:18356846
- Prkcb: ISO PMID:17180352
- Idh1 (isocitrate dehydrogenase 1 (NADP+), soluble): IDA PMID:14969338
- Cyp1b1: ISO from CTD PMID:27036855
- Ecel1: ISO from ClinVar PMID:24782201
- Ada: ISO PMID:16501670
- Myt1l: ISO from ClinVar PMID:25741868
- Scn2a: ISO from ClinVar PMID:25741868
- Spg11: ISO from ClinVar PMID:19194956
- Pklr: IEP PMID:12958186
- Cd40: ISO from CTD PMID:29035695 | treatment, ISO PMID:21670556
- Ccl2: ISO PMID:17803693; ISO PMID:18469848; ISO from CTD PMID:29035695
- Mir184: ISO from CTD PMID:23954404
- Fancd2: ISO from ClinVar PMID:25741868
- Ikbkb: IEP PMID:15685173
- Dcxr: ISO from CTD PMID:20882379
- Cidea: ISO PMID:16186410; ISO from CTD PMID:20975297
- Gja5: ISO PMID:18324386
- Gstt1: ISO PMID:31063713
- Emc1: ISO from ClinVar PMID:26572623
- Gabrb2: ISO from ClinVar PMID:25741868
- Tgfb1 (transforming growth factor, beta 1): ISO PMID:15944724; ISO PMID:16477387 | severity, ISO PMID:16253647
- Fgfr1: ISO PMID:21430024
- Apobec1: ISO PMID:8781289
- Cx3cr1: ISO PMID:20523302
- Gars1: ISO from ClinVar PMID:28492532
- Esr2: ISO PMID:22230815
- Akr1c21: ISO PMID:15494612
- Sod2: ISO from CTD PMID:16317704
- Pycr1: ISO from ClinVar PMID:25741868
- Nr1i2: ISO from CTD PMID:20869355
- Plekhg5: ISO from ClinVar PMID:28492532
- Abca4: ISO from ClinVar PMID:10413692
- Lrsam1: ISO from ClinVar PMID:25741868
- Foxo3: ISO PMID:16467659; ISO from CTD PMID:23954404
- Kcnb2 (potassium voltage gated channel, Shab-related subfamily, member 2): ISO from ClinVar PMID:25741868
- Cubn: ISO from ClinVar PMID:25741868
- Htr1b: ISO PMID:10564740
- Pah: ISO from ClinVar PMID:10479481
- Prkar1a: ISO from CTD PMID:29367455
- Nars2: ISO from ClinVar PMID:25807530
- Sparc: IEP PMID:11294850
- Lipe: ISO PMID:17712951
- Fancg: ISO from ClinVar PMID:25741868
- Srebf1: ISO from CTD PMID:10900012; ISO PMID:15096598; ISO from ClinVar PMID:25741868
- Acsl1: ISO PMID:1543733; ISO PMID:16788709; ISO from CTD PMID:20882379
- Fgg: ISO PMID:22134356
- Nppa (natriuretic peptide type A): ISO PMID:23566312
- mt-Tl1: ISO from ClinVar PMID:10799437
- Gnpda2: ISO from CTD PMID:19079261
- Scn10a: ISO from ClinVar PMID:28492532
- Thbd: severity, ISO PMID:16651309
- Nthl1: ISO from ClinVar PMID:25741868
- Slc27a4: ISO PMID:15168018
- Dsg2 (desmoglein 2): ISO from ClinVar PMID:23861362
- Nr1h3: ISO PMID:17108812 | disease progression, ISO PMID:25612518
- Ddx3x: ISO from ClinVar PMID:25741868
- Clcn7: ISO from ClinVar PMID:25741868
- Tnfrsf1a: ISO PMID:12935365
- Msh2: ISO from ClinVar PMID:25741868
- Pgf: IEP PMID:16020476; ISO PMID:16769024; ISO PMID:26861455
- Lipg: ISO PMID:16772345
- Zbtb20: ISO from ClinVar PMID:25741868
- Fbn1: ISO from ClinVar PMID:17576681
- Prkch: ISO from CTD PMID:23563609
- Tcf4: ISO from ClinVar PMID:25741868
- Cpt1a: ISO PMID:16751799 | treatment, ISO PMID:33310031
- Ncf2: ISO PMID:17515452
- Prkar2b (protein kinase, cAMP dependent regulatory, type II beta): ISO from CTD PMID:20975297
- Cyp2r1: ISO PMID:34906413
- Pla2g6: ISO from ClinVar PMID:18414213
- Mttp: ISO PMID:15635487 | susceptibility, ISO PMID:15635487
- Ankrd26: IAGP from MouseDO; IMP PMID:18162531
- Hk2: ISO PMID:11319725; ISO PMID:16555472; ISO from CTD PMID:20882379
- Nusap1: ISO from ClinVar PMID:25741868
- Cfd: ISO PMID:14564690; ISO PMID:2197880
- Fads1: ISO PMID:8446010
- Htr2a: ISO PMID:16491645; ISO from CTD PMID:17097612; ISO PMID:23900445 | susceptibility, ISO PMID:16328014
- Lactb: ISO from CTD PMID:18344982
- Poc1a: ISO from ClinVar PMID:25741868
- Nucb2: ISO PMID:22641054
- Ido1: ISO from CTD PMID:27020609
- Hdac4: ISO PMID:24086512
- Pyy: ISO from ClinVar PMID:10898754; ISO from CTD PMID:16368708
- Arid1b: ISO from ClinVar PMID:17576681
- Tango2: ISO from ClinVar PMID:25741868
- Stat4: treatment, ISO PMID:20978234
- Npc1 (NPC intracellular cholesterol transporter 1): ISO from CTD PMID:19151714
- Supt16: ISO from ClinVar PMID:25741868
- Spen: ISO from ClinVar PMID:25741868
- Ccr3 (C-C motif chemokine receptor 3): ISO PMID:18492752
- Me1: ISO from CTD PMID:19270708
- Dnmt1: ISO from ClinVar PMID:28492532
- Apoc3: ISO from GAD PMID:15118671; ISO PMID:9002300
- Lpl: IAGP PMID:18952837; ISO PMID:17712951; ISO from CTD PMID:18344982 | treatment, ISO PMID:27160499; ISO PMID:28514832
- Cyp2b10: ISO PMID:18589557
- Cntf: ISO PMID:12404108
- Akt1: IEP PMID:19293429; ISO from CTD PMID:23954404
- Socs1: ISO PMID:11027633
- Hadhb: ISO from ClinVar PMID:25741868
- Myo1e: ISO from ClinVar PMID:28492532
- Magel2: ISO from ClinVar PMID:25741868
- Irs2: ISO from GAD PMID:15118671
- Glp1r: ISO PMID:15279492; ISO PMID:23900445
- Crh (corticotropin releasing hormone): ISO PMID:11564446 | treatment, ISO PMID:10997635
- G6pdx (glucose-6-phosphate dehydrogenase X-linked): IEP PMID:15923630; ISO PMID:19230846
- Prokr2: ISO from ClinVar PMID:20022991
- Cps1 (carbamoyl-phosphate synthetase 1): ISO PMID:15481768
- Dusp1: susceptibility, IAGP PMID:16814733
- Entpd6: ISO from CTD PMID:29273807
- Socs3: ISO PMID:11027633; ISO PMID:15331532; ISO PMID:16920065; 1 more
- Apc: ISO from ClinVar PMID:1316610
- a: EXP from CTD PMID:1473152; IAGP from MouseDO | susceptibility, IAGP PMID:7987393
- Atl1: ISO from ClinVar PMID:21336785
- Rnf43: ISO from ClinVar PMID:25741868
- Mir34a: ISO from CTD PMID:23834033
- Ppard: ISO from CTD PMID:16168052
- Trf: ISO PMID:16267817; ISO from CTD PMID:20882379
- Rusc2: ISO from ClinVar PMID:25741868
- Prlh (prolactin releasing hormone): IAGP from MouseDO; ISO PMID:15854142
- Ucp1: ISO from CTD PMID:15592485
- Nr1h4 (nuclear receptor subfamily 1, group H, member 4): disease progression, ISO PMID:25612518
- Col12a1: ISO from ClinVar PMID:25741868
- Cmip: ISO from ClinVar PMID:25741868
- Nr5a1: ISO from ClinVar PMID:25741868
- Rb1: ISO PMID:23315497
- Gpr17: ISO from CTD PMID:34144038
- Gjb6: ISO from ClinVar PMID:10471490
- Lcn2: ISO PMID:18292240; ISO PMID:21143924; ISO PMID:32627017
- Atp1a2: susceptibility, IAGP PMID:16286513
- Ifng: ISO PMID:19575934
- Nr1i3: ISO from CTD PMID:20869355
- Slc2a1: treatment, ISO PMID:24842895
- Il1rn: IAGP PMID:12975454; ISO PMID:12716739
- Pomc: IAGP from MouseDO; ISO from OMIM; ISO from ClinVar PMID:10193875; 7 more
- Nlrp12: ISO from ClinVar PMID:28492532
- Mt3: IMP PMID:21726645
- Abcg5 (ATP binding cassette subfamily G member 5): disease progression, ISO PMID:25612518
- Itpr1: ISO from ClinVar PMID:27108797
- Adipor1: ISO PMID:16483885; ISO PMID:17391161
- Gcg: ISO from CTD PMID:20065960
- Pclo (piccolo (presynaptic cytomatrix protein)): ISO from ClinVar PMID:25741868
- Brca2: ISO from ClinVar PMID:10882858
- Apoe: IMP PMID:17192461; ISO from GAD PMID:15118671; ISO from CTD PMID:20975297; 1 more
- Nr1h2: ISO PMID:17108812; ISO PMID:20939869 | disease progression, ISO PMID:25612518
- Pdgfra: ISO from ClinVar PMID:25741868
- Ntrk2: ISO from CTD PMID:15494731; ISO from ClinVar PMID:25741868
- Mir125a: IEP PMID:31988048
- Pex11a: ISO from CTD PMID:30585412
- Hsd11b1 (hydroxysteroid 11-beta dehydrogenase 1): IDA PMID:16612591; ISO from GAD PMID:15118671; ISO PMID:16914598; 1 more
- Szt2: ISO from ClinVar PMID:25741868

Genes annotated directly: IAGP from MouseDO (10):
- Prkci (protein kinase C, iota)
- Prox1 (prospero homeobox 1)
- Snap25 (synaptosomal-associated protein 25)
- Ncoa1 (nuclear receptor coactivator 1)
- Angptl6 (angiopoietin-like 6)
- Ddi2 (DNA-damage inducible protein 2)
- Tyk2 (tyrosine kinase 2)
- Plscr3 (phospholipid scramblase 3)
- Gpr12 (G-protein coupled receptor 12)
- Gucy2c (guanylate cyclase 2c)

Genes annotated directly: ISO from ClinVar (38):
- Cdkal1 (CDK5 regulatory subunit associated protein 1-like 1)
- Cic (capicua transcriptional repressor)
- Bbip1 (BBSome interacting protein 1)
- Scaf1 (SR-related CTD-associated factor 1)
- Trip12 (thyroid hormone receptor interactor 12)
- Phf6 (PHD finger protein 6)
- Nprl3 (nitrogen permease regulator-like 3)
- Atp10b (ATPase, class V, type 10B)
- Ankrd11 (ankyrin repeat domain 11)
- Gys2 (glycogen synthase 2)
- mt-Atp6 (ATP synthase 6, mitochondrial)
- Pogz (pogo transposable element with ZNF domain)
- Arid1a (AT-rich interaction domain 1A)
- Ctcf (CCCTC-binding factor)
- Ulk4 (unc-51-like kinase 4)
- Ccdc22 (coiled-coil domain containing 22)
- Ltbp4 (latent transforming growth factor beta binding protein 4)
- Zfp469 (zinc finger protein 469)
- Wdr81 (WD repeat domain 81)
- Il1rapl1 (interleukin 1 receptor accessory protein-like 1)
- Pomt2 (protein-O-mannosyltransferase 2)
- Pten (phosphatase and tensin homolog)
- Slc6a2 (solute carrier family 6 (neurotransmitter transporter, noradrenalin), member 2)
- Setd2 (SET domain containing 2)
- Kidins220 (kinase D-interacting substrate 220)
- Champ1 (chromosome alignment maintaining phosphoprotein 1)
- Trpm3 (transient receptor potential cation channel, subfamily M, member 3)
- Las1l (LAS1-like (S. cerevisiae))
- Lins1 (lines homolog 1)
- Sos1 (SOS Ras/Rac guanine nucleotide exchange factor 1)
- Gria4 (glutamate receptor, ionotropic, AMPA4 (alpha 4))
- Fbxo11 (F-box protein 11)
- Dixdc1 (DIX domain containing 1)
- Zfp711 (zinc finger protein 711)
- Matr3 (matrin 3)
- Brwd3 (bromodomain and WD repeat domain containing 3)
- Brpf1 (bromodomain and PHD finger containing, 1)
- Thoc2 (THO complex 2)

Shown not to apply (25):
- Ace : no association, ISO PMID:17164796
- Adrb2 : no association, ISO PMID:17221209
- Adrb3 : no association, ISO PMID:11882399
- Bbs1 : no association, ISO PMID:14993910
- Cartpt : no association, ISO PMID:10574510; ISO PMID:10805512
- Cnr1 : no association, ISO PMID:17292652
- Cntf : no association, ISO PMID:14747836
- Cpe : no association, ISO PMID:9662053
- Dgat1 : no association, ISO PMID:14569040
- Dio2 (deiodinase, iodothyronine, type II): no association, ISO PMID:17077128
- Esrra (estrogen related receptor, alpha): no association, ISO PMID:16755280
- Fabp2 : no association, ISO PMID:17211557
- Gal : no association, ISO PMID:15930442
- Galr1 (galanin receptor 1): no association, ISO PMID:15930442
- Gckr (glucokinase regulatory protein): no association, ISO PMID:12739015
- Htr2a : no association, ISO PMID:16491645
- Ins2 : no association, ISO PMID:40132274
- Lep : no association, ISO PMID:15910756
- Lepr : no association, ISO PMID:9545018
- Mkks : no association, ISO PMID:15483080
- Nr3c1 : no association, ISO PMID:16725041
- Slc6a3 : no association, ISO PMID:16674552
- Tub : no association, ISO PMID:8772727
- Ucp1 : no association, ISO PMID:8968850
- Ucp3 : no association, ISO PMID:9700198

Further genes annotated to more specific terms (33):
Acsm3 Acss2 Atp2a2 Bax Cck Cela2a Cep19 Ctnnbl1 Cyfip1 Cyp7a1 D2hgdh Dyrk1b Eif2s3x Fam120a Fas Gfap Hdac8 Herc2 Hmgcr Irak1bp1 Lpin1 Lrba Mkrn3 Ndn Ndufa13
Olfm4 Scarb1 Slc2a9 Snrpn Spag1 Taf1 Trp53inp1 Vps13b
